Organism: Mus musculus
Source: Gene Ontology annotations
Aspect: cellular component
Evidence codes: IDA direct assay; IEA electronic annotation; ISO sequence orthology

Genes annotated directly (1):
- Mybphl (myosin binding protein H-like): located in, IDA PMID:28778945; IEA; ISO

Further genes annotated to more specific terms (26):
- Acta1 (actin alpha 1, skeletal muscle)
- Actn2 (actinin alpha 2)
- Actn3 (actinin alpha 3)
- Fhod3 (formin homology 2 domain containing 3)
- Lmod1 (leiomodin 1 (smooth muscle))
- Lmod2 (leiomodin 2 (cardiac))
- Lmod3 (leiomodin 3 (fetal))
- Mybpc3 (myosin binding protein C, cardiac)
- Neb (nebulin)
- Obscn (obscurin, cytoskeletal calmodulin and titin-interacting RhoGEF)
- Tmod1 (tropomodulin 1)
- Tmod2 (tropomodulin 2)
- Tmod3 (tropomodulin 3)
- Tmod4 (tropomodulin 4)
- Tnnc1 (troponin C, cardiac/slow skeletal)
- Tnnc2 (troponin C2, fast)
- Tnni1 (troponin I, skeletal, slow 1)
- Tnni2 (troponin I, skeletal, fast 2)
- Tnni3 (troponin I, cardiac 3)
- Tnnt1 (troponin T1, skeletal, slow)
- Tnnt2 (troponin T2, cardiac)
- Tnnt3 (troponin T3, skeletal, fast)
- Tpm1 (tropomyosin 1, alpha)
- Tpm2 (tropomyosin 2, beta)
- Trim32 (tripartite motif-containing 32)
- Ttn (titin)

GO term: myofilament
Any of the smallest contractile units of a myofibril (striated muscle fiber).
Identifier: GO:0036379
Synonyms: striated muscle filament
Parent terms: is a cellular anatomical structure; part of myofibril
Child terms with annotated genes: striated muscle myosin thick filament (3); striated muscle thin filament (23)
